Organism: Homo sapiens
Source: GTRD 20.06 (part 3 of 8)
Method: at least one ChIP-seq meta-cluster of the factor in the promoter, -1000 to +100 bp from the transcription start site

Bound genes, continued:
ENPP2, ENPP3, ENPP4, ENPP5, ENSA, ENSAP1, ENSG00000004866, ENSG00000063587, ENSG00000064489, ENSG00000100101, ENSG00000103832, ENSG00000105793, ENSG00000105889, ENSG00000106540, ENSG00000111671, ENSG00000111780, ENSG00000111850, ENSG00000112541, ENSG00000114374, ENSG00000115239, ENSG00000116957, ENSG00000119812, ENSG00000120341, ENSG00000120709, ENSG00000124224,
ENSG00000124593, ENSG00000126861, ENSG00000128438, ENSG00000130201, ENSG00000130703, ENSG00000132832, ENSG00000133961, ENSG00000137843, ENSG00000139323, ENSG00000139656, ENSG00000140650, ENSG00000141858, ENSG00000141979, ENSG00000142539, ENSG00000144455, ENSG00000144785, ENSG00000145075, ENSG00000145391, ENSG00000145979, ENSG00000146147, ENSG00000146521, ENSG00000148362, ENSG00000149557, ENSG00000150526, ENSG00000151067,
ENSG00000151327, ENSG00000152926, ENSG00000154874, ENSG00000156273, ENSG00000157306, ENSG00000158169, ENSG00000158747, ENSG00000159216, ENSG00000159239, ENSG00000159247, ENSG00000159712, ENSG00000162840, ENSG00000163156, ENSG00000163602, ENSG00000164053, ENSG00000164393, ENSG00000164616, ENSG00000165121, ENSG00000166104, ENSG00000166272, ENSG00000166848, ENSG00000167774, ENSG00000167807, ENSG00000168852, ENSG00000169084,
ENSG00000169093, ENSG00000170089, ENSG00000170919, ENSG00000171570, ENSG00000171714, ENSG00000172014, ENSG00000172746, ENSG00000174840, ENSG00000175170, ENSG00000176124, ENSG00000176222, ENSG00000176659, ENSG00000176700, ENSG00000176912, ENSG00000176933, ENSG00000176998, ENSG00000177337, ENSG00000177418, ENSG00000177738, ENSG00000177770, ENSG00000177822, ENSG00000178082, ENSG00000178596, ENSG00000178636, ENSG00000178882,
ENSG00000179082, ENSG00000179277, ENSG00000179362, ENSG00000179994, ENSG00000180071, ENSG00000180385, ENSG00000180867, ENSG00000181135, ENSG00000181222, ENSG00000181741, ENSG00000182057, ENSG00000182109, ENSG00000182257, ENSG00000182621, ENSG00000182912, ENSG00000183586, ENSG00000183674, ENSG00000184012, ENSG00000184068, ENSG00000184188, ENSG00000184220, ENSG00000184414, ENSG00000185168, ENSG00000185607, ENSG00000185960,
ENSG00000186047, ENSG00000186184, ENSG00000186301, ENSG00000186369, ENSG00000186448, ENSG00000186493, ENSG00000186854, ENSG00000187534, ENSG00000187653, ENSG00000187695, ENSG00000187812, ENSG00000187988, ENSG00000188002, ENSG00000188086, ENSG00000188185, ENSG00000188223, ENSG00000188365, ENSG00000196085, ENSG00000196096, ENSG00000196295, ENSG00000196433, ENSG00000196593, ENSG00000196605, ENSG00000196741, ENSG00000196826,
ENSG00000196951, ENSG00000197099, ENSG00000197182, ENSG00000197536, ENSG00000197912, ENSG00000197943, ENSG00000198106, ENSG00000198211, ENSG00000198454, ENSG00000198658, ENSG00000198788, ENSG00000198948, ENSG00000199831, ENSG00000200084, ENSG00000200814, ENSG00000201533, ENSG00000201931, ENSG00000202360, ENSG00000203321, ENSG00000203363, ENSG00000203414, ENSG00000203441, ENSG00000203497, ENSG00000203546, ENSG00000203648,
ENSG00000203706, ENSG00000203709, ENSG00000203761, ENSG00000203804, ENSG00000204003, ENSG00000204011, ENSG00000204055, ENSG00000204060, ENSG00000204121, ENSG00000204188, ENSG00000204352, ENSG00000204422, ENSG00000204685, ENSG00000204709, ENSG00000204791, ENSG00000204860, ENSG00000205360, ENSG00000205361, ENSG00000205488, ENSG00000205534, ENSG00000205579, ENSG00000205622, ENSG00000205716, ENSG00000205794, ENSG00000205879,
ENSG00000205976, ENSG00000206120, ENSG00000206145, ENSG00000206417, ENSG00000206549, ENSG00000206828, ENSG00000207922, ENSG00000211513, ENSG00000212555, ENSG00000212978, ENSG00000213025, ENSG00000213026, ENSG00000213036, ENSG00000213060, ENSG00000213089, ENSG00000213118, ENSG00000213160, ENSG00000213178, ENSG00000213204, ENSG00000213297, ENSG00000213376, ENSG00000213411, ENSG00000213530, ENSG00000213549, ENSG00000213560,
ENSG00000213590, ENSG00000213786, ENSG00000213866, ENSG00000213888, ENSG00000213904, ENSG00000213997, ENSG00000213999, ENSG00000214041, ENSG00000214106, ENSG00000214111, ENSG00000214125, ENSG00000214145, ENSG00000214161, ENSG00000214189, ENSG00000214223, ENSG00000214288, ENSG00000214289, ENSG00000214298, ENSG00000214347, ENSG00000214433, ENSG00000214439, ENSG00000214546, ENSG00000214559, ENSG00000214646, ENSG00000214772,
ENSG00000214807, ENSG00000214826, ENSG00000214857, ENSG00000214881, ENSG00000214890, ENSG00000214900, ENSG00000214999, ENSG00000215023, ENSG00000215067, ENSG00000215146, ENSG00000215154, ENSG00000215237, ENSG00000215296, ENSG00000215317, ENSG00000215367, ENSG00000215440, ENSG00000215447, ENSG00000215464, ENSG00000215483, ENSG00000215486, ENSG00000215546, ENSG00000215571, ENSG00000215790, ENSG00000215811, ENSG00000215838,
ENSG00000215840, ENSG00000215878, ENSG00000216621, ENSG00000216723, ENSG00000216775, ENSG00000217041, ENSG00000217178, ENSG00000217643, ENSG00000217801, ENSG00000217862, ENSG00000218018, ENSG00000218048, ENSG00000218198, ENSG00000218586, ENSG00000218596, ENSG00000218676, ENSG00000219149, ENSG00000219222, ENSG00000219274, ENSG00000219375, ENSG00000219491, ENSG00000219604, ENSG00000219682, ENSG00000219891, ENSG00000219993,
ENSG00000220377, ENSG00000220412, ENSG00000220804, ENSG00000221031, ENSG00000221891, ENSG00000221961, ENSG00000221990, ENSG00000222895, ENSG00000223396, ENSG00000223398, ENSG00000223401, ENSG00000223428, ENSG00000223458, ENSG00000223473, ENSG00000223475, ENSG00000223478, ENSG00000223485, ENSG00000223503, ENSG00000223508, ENSG00000223635, ENSG00000223650, ENSG00000223653, ENSG00000223669, ENSG00000223679, ENSG00000223707,
ENSG00000223725, ENSG00000223734, ENSG00000223745, ENSG00000223749, ENSG00000223751, ENSG00000223768, ENSG00000223791, ENSG00000223797, ENSG00000223799, ENSG00000223813, ENSG00000223899, ENSG00000223935, ENSG00000223986, ENSG00000224032, ENSG00000224043, ENSG00000224063, ENSG00000224066, ENSG00000224078, ENSG00000224086, ENSG00000224093, ENSG00000224128, ENSG00000224157, ENSG00000224167, ENSG00000224222, ENSG00000224224,
ENSG00000224238, ENSG00000224260, ENSG00000224311, ENSG00000224318, ENSG00000224321, ENSG00000224358, ENSG00000224361, ENSG00000224418, ENSG00000224436, ENSG00000224441, ENSG00000224447, ENSG00000224467, ENSG00000224505, ENSG00000224556, ENSG00000224579, ENSG00000224614, ENSG00000224616, ENSG00000224647, ENSG00000224671, ENSG00000224680, ENSG00000224700, ENSG00000224711, ENSG00000224713, ENSG00000224725, ENSG00000224727,
ENSG00000224758, ENSG00000224761, ENSG00000224764, ENSG00000224786, ENSG00000224820, ENSG00000224888, ENSG00000224897, ENSG00000224916, ENSG00000224927, ENSG00000224933, ENSG00000224963, ENSG00000224968, ENSG00000224988, ENSG00000225014, ENSG00000225026, ENSG00000225046, ENSG00000225063, ENSG00000225138, ENSG00000225173, ENSG00000225205, ENSG00000225216, ENSG00000225226, ENSG00000225234, ENSG00000225264, ENSG00000225302,
ENSG00000225398, ENSG00000225402, ENSG00000225407, ENSG00000225422, ENSG00000225442, ENSG00000225446, ENSG00000225506, ENSG00000225511, ENSG00000225513, ENSG00000225521, ENSG00000225530, ENSG00000225585, ENSG00000225675, ENSG00000225720, ENSG00000225727, ENSG00000225742, ENSG00000225745, ENSG00000225760, ENSG00000225762, ENSG00000225774, ENSG00000225787, ENSG00000225806, ENSG00000225808, ENSG00000225813, ENSG00000225850,
ENSG00000225864, ENSG00000225870, ENSG00000225880, ENSG00000225914, ENSG00000225931, ENSG00000225938, ENSG00000225969, ENSG00000225975, ENSG00000225978, ENSG00000225979, ENSG00000225981, ENSG00000226024, ENSG00000226043, ENSG00000226055, ENSG00000226074, ENSG00000226133, ENSG00000226193, ENSG00000226200, ENSG00000226211, ENSG00000226212, ENSG00000226213, ENSG00000226239, ENSG00000226314, ENSG00000226330, ENSG00000226355,
ENSG00000226386, ENSG00000226419, ENSG00000226420, ENSG00000226435, ENSG00000226445, ENSG00000226465, ENSG00000226472, ENSG00000226510, ENSG00000226520, ENSG00000226553, ENSG00000226570, ENSG00000226580, ENSG00000226604, ENSG00000226608, ENSG00000226632, ENSG00000226652, ENSG00000226659, ENSG00000226668, ENSG00000226747, ENSG00000226756, ENSG00000226803, ENSG00000226819, ENSG00000226822, ENSG00000226840, ENSG00000226853,
ENSG00000226856, ENSG00000226862, ENSG00000226864, ENSG00000226900, ENSG00000226912, ENSG00000226928, ENSG00000226942, ENSG00000226944, ENSG00000226954, ENSG00000226965, ENSG00000227014, ENSG00000227018, ENSG00000227028, ENSG00000227036, ENSG00000227038, ENSG00000227068, ENSG00000227110, ENSG00000227118, ENSG00000227133, ENSG00000227141, ENSG00000227195, ENSG00000227236, ENSG00000227295, ENSG00000227307, ENSG00000227329,
ENSG00000227370, ENSG00000227398, ENSG00000227406, ENSG00000227438, ENSG00000227482, ENSG00000227486, ENSG00000227492, ENSG00000227515, ENSG00000227538, ENSG00000227540, ENSG00000227543, ENSG00000227589, ENSG00000227671, ENSG00000227702, ENSG00000227708, ENSG00000227758, ENSG00000227766, ENSG00000227773, ENSG00000227775, ENSG00000227790, ENSG00000227799, ENSG00000227803, ENSG00000227836, ENSG00000227845, ENSG00000227925,
ENSG00000227938, ENSG00000227946, ENSG00000227953, ENSG00000227959, ENSG00000227962, ENSG00000228015, ENSG00000228037, ENSG00000228043, ENSG00000228056, ENSG00000228081, ENSG00000228111, ENSG00000228143, ENSG00000228144, ENSG00000228154, ENSG00000228158, ENSG00000228175, ENSG00000228201, ENSG00000228236, ENSG00000228242, ENSG00000228252, ENSG00000228259, ENSG00000228261, ENSG00000228262, ENSG00000228265, ENSG00000228274,
ENSG00000228275, ENSG00000228288, ENSG00000228293, ENSG00000228322, ENSG00000228323, ENSG00000228327, ENSG00000228340, ENSG00000228348, ENSG00000228350, ENSG00000228393, ENSG00000228404, ENSG00000228430, ENSG00000228432, ENSG00000228437, ENSG00000228445, ENSG00000228481, ENSG00000228482, ENSG00000228485, ENSG00000228504, ENSG00000228525, ENSG00000228616, ENSG00000228624, ENSG00000228667, ENSG00000228709, ENSG00000228721,
ENSG00000228737, ENSG00000228776, ENSG00000228782, ENSG00000228791, ENSG00000228801, ENSG00000228816, ENSG00000228839, ENSG00000228848, ENSG00000228897, ENSG00000228903, ENSG00000228917, ENSG00000228956, ENSG00000228974, ENSG00000229007, ENSG00000229020, ENSG00000229068, ENSG00000229081, ENSG00000229097, ENSG00000229106, ENSG00000229112, ENSG00000229143, ENSG00000229155, ENSG00000229162, ENSG00000229167, ENSG00000229204,
ENSG00000229207, ENSG00000229259, ENSG00000229273, ENSG00000229282, ENSG00000229291, ENSG00000229303, ENSG00000229325, ENSG00000229334, ENSG00000229386, ENSG00000229388, ENSG00000229407, ENSG00000229473, ENSG00000229498, ENSG00000229539, ENSG00000229582, ENSG00000229585, ENSG00000229608, ENSG00000229616, ENSG00000229647, ENSG00000229664, ENSG00000229666, ENSG00000229672, ENSG00000229694, ENSG00000229715, ENSG00000229723,
ENSG00000229766, ENSG00000229782, ENSG00000229815, ENSG00000229820, ENSG00000229836, ENSG00000229858, ENSG00000229862, ENSG00000229922, ENSG00000229931, ENSG00000229947, ENSG00000229970, ENSG00000229989, ENSG00000230021, ENSG00000230039, ENSG00000230061, ENSG00000230080, ENSG00000230084, ENSG00000230091, ENSG00000230098, ENSG00000230118, ENSG00000230124, ENSG00000230137, ENSG00000230140, ENSG00000230146, ENSG00000230165,
ENSG00000230185, ENSG00000230198, ENSG00000230212, ENSG00000230216, ENSG00000230284, ENSG00000230310, ENSG00000230331, ENSG00000230337, ENSG00000230339, ENSG00000230343, ENSG00000230373, ENSG00000230385, ENSG00000230400, ENSG00000230415, ENSG00000230438, ENSG00000230457, ENSG00000230500, ENSG00000230521, ENSG00000230530, ENSG00000230555, ENSG00000230603, ENSG00000230618, ENSG00000230630, ENSG00000230641, ENSG00000230658,
ENSG00000230681, ENSG00000230690, ENSG00000230695, ENSG00000230807, ENSG00000230834, ENSG00000230866, ENSG00000230882, ENSG00000230955, ENSG00000230992, ENSG00000231034, ENSG00000231113, ENSG00000231154, ENSG00000231160, ENSG00000231169, ENSG00000231170, ENSG00000231187, ENSG00000231188, ENSG00000231294, ENSG00000231304, ENSG00000231310, ENSG00000231353, ENSG00000231362, ENSG00000231369, ENSG00000231424, ENSG00000231441,
ENSG00000231468, ENSG00000231480, ENSG00000231503, ENSG00000231529, ENSG00000231550, ENSG00000231561, ENSG00000231566, ENSG00000231584, ENSG00000231643, ENSG00000231711, ENSG00000231715, ENSG00000231747, ENSG00000231764, ENSG00000231770, ENSG00000231793, ENSG00000231802, ENSG00000231808, ENSG00000231827, ENSG00000231837, ENSG00000231840, ENSG00000231841, ENSG00000231856, ENSG00000231881, ENSG00000231888, ENSG00000231909,
ENSG00000231916, ENSG00000231920, ENSG00000231991, ENSG00000232022, ENSG00000232046, ENSG00000232063, ENSG00000232065, ENSG00000232081, ENSG00000232098, ENSG00000232104, ENSG00000232118, ENSG00000232273, ENSG00000232298, ENSG00000232352, ENSG00000232412, ENSG00000232437, ENSG00000232445, ENSG00000232480, ENSG00000232487, ENSG00000232491, ENSG00000232504, ENSG00000232518, ENSG00000232622, ENSG00000232624, ENSG00000232633,
ENSG00000232675, ENSG00000232696, ENSG00000232722, ENSG00000232742, ENSG00000232756, ENSG00000232807, ENSG00000232848, ENSG00000232855, ENSG00000232874, ENSG00000232903, ENSG00000232909, ENSG00000232912, ENSG00000233008, ENSG00000233058, ENSG00000233099, ENSG00000233108, ENSG00000233118, ENSG00000233183, ENSG00000233203, ENSG00000233225, ENSG00000233243, ENSG00000233246, ENSG00000233255, ENSG00000233270, ENSG00000233333,
ENSG00000233359, ENSG00000233396, ENSG00000233483, ENSG00000233491, ENSG00000233509, ENSG00000233529, ENSG00000233547, ENSG00000233565, ENSG00000233609, ENSG00000233639, ENSG00000233656, ENSG00000233664, ENSG00000233672, ENSG00000233695, ENSG00000233723, ENSG00000233747, ENSG00000233766, ENSG00000233780, ENSG00000233797, ENSG00000233806, ENSG00000233820, ENSG00000233825, ENSG00000233836, ENSG00000233850, ENSG00000233871,
ENSG00000233891, ENSG00000233928, ENSG00000233933, ENSG00000233937, ENSG00000234026, ENSG00000234062, ENSG00000234076, ENSG00000234142, ENSG00000234168, ENSG00000234233, ENSG00000234261, ENSG00000234282, ENSG00000234283, ENSG00000234323, ENSG00000234336, ENSG00000234350, ENSG00000234477, ENSG00000234494, ENSG00000234500, ENSG00000234509, ENSG00000234521, ENSG00000234569, ENSG00000234571, ENSG00000234614, ENSG00000234627,
ENSG00000234663, ENSG00000234678, ENSG00000234680, ENSG00000234685, ENSG00000234688, ENSG00000234689, ENSG00000234690, ENSG00000234695, ENSG00000234699, ENSG00000234721, ENSG00000234770, ENSG00000234773, ENSG00000234775, ENSG00000234784, ENSG00000234800, ENSG00000234872, ENSG00000234928, ENSG00000234964, ENSG00000234967, ENSG00000235010, ENSG00000235013, ENSG00000235021, ENSG00000235035, ENSG00000235042, ENSG00000235044,
ENSG00000235058, ENSG00000235079, ENSG00000235082, ENSG00000235084, ENSG00000235102, ENSG00000235108, ENSG00000235120, ENSG00000235121, ENSG00000235151, ENSG00000235159, ENSG00000235214, ENSG00000235237, ENSG00000235278, ENSG00000235280, ENSG00000235285, ENSG00000235338, ENSG00000235351, ENSG00000235354, ENSG00000235382, ENSG00000235410, ENSG00000235415, ENSG00000235420, ENSG00000235454, ENSG00000235463, ENSG00000235497,
ENSG00000235501, ENSG00000235510, ENSG00000235522, ENSG00000235549, ENSG00000235645, ENSG00000235663, ENSG00000235681, ENSG00000235685, ENSG00000235763, ENSG00000235790, ENSG00000235848, ENSG00000235910, ENSG00000235911, ENSG00000235924, ENSG00000235944, ENSG00000236008, ENSG00000236017, ENSG00000236021, ENSG00000236123, ENSG00000236153, ENSG00000236200, ENSG00000236208, ENSG00000236248, ENSG00000236255, ENSG00000236258,
ENSG00000236269, ENSG00000236318, ENSG00000236333, ENSG00000236352, ENSG00000236394, ENSG00000236409, ENSG00000236420, ENSG00000236456, ENSG00000236473, ENSG00000236514, ENSG00000236519, ENSG00000236527, ENSG00000236555, ENSG00000236591, ENSG00000236616, ENSG00000236617, ENSG00000236636, ENSG00000236643, ENSG00000236658, ENSG00000236677, ENSG00000236713, ENSG00000236751, ENSG00000236773, ENSG00000236790, ENSG00000236867,
ENSG00000236869, ENSG00000236894, ENSG00000236928, ENSG00000236932, ENSG00000236936, ENSG00000237004, ENSG00000237021, ENSG00000237042, ENSG00000237054, ENSG00000237126, ENSG00000237137, ENSG00000237259, ENSG00000237265, ENSG00000237276, ENSG00000237279, ENSG00000237298, ENSG00000237301, ENSG00000237336, ENSG00000237352, ENSG00000237380, ENSG00000237436, ENSG00000237438, ENSG00000237493, ENSG00000237499, ENSG00000237517,
ENSG00000237525, ENSG00000237550, ENSG00000237555, ENSG00000237601, ENSG00000237620, ENSG00000237637, ENSG00000237669, ENSG00000237719, ENSG00000237753, ENSG00000237775, ENSG00000237786, ENSG00000237801, ENSG00000237854, ENSG00000237863, ENSG00000237864, ENSG00000237879, ENSG00000237887, ENSG00000237923, ENSG00000237938, ENSG00000237945, ENSG00000237980, ENSG00000237987, ENSG00000238013, ENSG00000238021, ENSG00000238038,
ENSG00000238042, ENSG00000238045, ENSG00000238049, ENSG00000238058, ENSG00000238065, ENSG00000238123, ENSG00000238132, ENSG00000238164, ENSG00000238166, ENSG00000238178, ENSG00000238221, ENSG00000238224, ENSG00000238249, ENSG00000238266, ENSG00000238268, ENSG00000238279, ENSG00000238287, ENSG00000238290, ENSG00000238755, ENSG00000239112, ENSG00000239280, ENSG00000239445, ENSG00000239523, ENSG00000239556, ENSG00000239569,
ENSG00000239881, ENSG00000239899, ENSG00000239911, ENSG00000239941, ENSG00000239944, ENSG00000239969, ENSG00000239985, ENSG00000240006, ENSG00000240050, ENSG00000240063, ENSG00000240216, ENSG00000240338, ENSG00000240429, ENSG00000240454, ENSG00000240790, ENSG00000240875, ENSG00000241057, ENSG00000241098, ENSG00000241257, ENSG00000241592, ENSG00000241621, ENSG00000241690, ENSG00000241721, ENSG00000241907, ENSG00000241913,
ENSG00000241990, ENSG00000242073, ENSG00000242136, ENSG00000242147, ENSG00000242162, ENSG00000242242, ENSG00000242337, ENSG00000242411, ENSG00000242531, ENSG00000242588, ENSG00000242602, ENSG00000242686, ENSG00000242759, ENSG00000242770, ENSG00000242797, ENSG00000242953, ENSG00000243022, ENSG00000243024, ENSG00000243193, ENSG00000243280, ENSG00000243300, ENSG00000243328, ENSG00000243403, ENSG00000243404, ENSG00000243440,
ENSG00000243479, ENSG00000243491, ENSG00000243495, ENSG00000243498, ENSG00000243501, ENSG00000243538, ENSG00000243620, ENSG00000243680, ENSG00000243694, ENSG00000243766, ENSG00000243802, ENSG00000243832, ENSG00000243993, ENSG00000244036, ENSG00000244086, ENSG00000244144, ENSG00000244153, ENSG00000244159, ENSG00000244167, ENSG00000244239, ENSG00000244265, ENSG00000244300, ENSG00000244301, ENSG00000244310, ENSG00000244361,
ENSG00000244479, ENSG00000244513, ENSG00000244541, ENSG00000244560, ENSG00000244573, ENSG00000244619, ENSG00000244627, ENSG00000244649, ENSG00000244879, ENSG00000245059, ENSG00000245112, ENSG00000245281, ENSG00000245322, ENSG00000245330, ENSG00000245385, ENSG00000245468, ENSG00000245526, ENSG00000245552, ENSG00000245694, ENSG00000245750, ENSG00000245768, ENSG00000245904, ENSG00000245910, ENSG00000245958, ENSG00000245970,
ENSG00000246095, ENSG00000246100, ENSG00000246250, ENSG00000246263, ENSG00000246323, ENSG00000246334, ENSG00000246448, ENSG00000246560, ENSG00000246575, ENSG00000246596, ENSG00000246877, ENSG00000246889, ENSG00000246982, ENSG00000247049, ENSG00000247199, ENSG00000247317, ENSG00000247324, ENSG00000247570, ENSG00000247699, ENSG00000247735, ENSG00000247844, ENSG00000248015, ENSG00000248092, ENSG00000248101, ENSG00000248121,
ENSG00000248161, ENSG00000248216, ENSG00000248222, ENSG00000248227, ENSG00000248235, ENSG00000248275, ENSG00000248278, ENSG00000248288, ENSG00000248334, ENSG00000248351, ENSG00000248457, ENSG00000248517, ENSG00000248528, ENSG00000248554, ENSG00000248578, ENSG00000248587, ENSG00000248668, ENSG00000248682, ENSG00000248727, ENSG00000248740, ENSG00000248821, ENSG00000248840, ENSG00000248846, ENSG00000248884, ENSG00000248903,
ENSG00000248925, ENSG00000248993, ENSG00000248996, ENSG00000249051, ENSG00000249069, ENSG00000249071, ENSG00000249085, ENSG00000249112, ENSG00000249141, ENSG00000249152, ENSG00000249209, ENSG00000249216, ENSG00000249237, ENSG00000249240, ENSG00000249244, ENSG00000249249, ENSG00000249307, ENSG00000249316, ENSG00000249332, ENSG00000249378, ENSG00000249421, ENSG00000249489, ENSG00000249494, ENSG00000249514, ENSG00000249540,
ENSG00000249572, ENSG00000249590, ENSG00000249599, ENSG00000249649, ENSG00000249650, ENSG00000249669, ENSG00000249673, ENSG00000249679, ENSG00000249740, ENSG00000249743, ENSG00000249755, ENSG00000249773, ENSG00000249776, ENSG00000249786, ENSG00000249843, ENSG00000249846, ENSG00000249881, ENSG00000249898, ENSG00000249916, ENSG00000249967, ENSG00000249996, ENSG00000250039, ENSG00000250053, ENSG00000250061, ENSG00000250068,
ENSG00000250091, ENSG00000250129, ENSG00000250159, ENSG00000250174, ENSG00000250191, ENSG00000250202, ENSG00000250222, ENSG00000250243, ENSG00000250244, ENSG00000250247, ENSG00000250264, ENSG00000250299, ENSG00000250309, ENSG00000250322, ENSG00000250339, ENSG00000250343, ENSG00000250344, ENSG00000250349, ENSG00000250385, ENSG00000250400, ENSG00000250409, ENSG00000250417, ENSG00000250424, ENSG00000250432, ENSG00000250519,
ENSG00000250522, ENSG00000250564, ENSG00000250576, ENSG00000250600, ENSG00000250602, ENSG00000250613, ENSG00000250622, ENSG00000250634, ENSG00000250636, ENSG00000250644, ENSG00000250645, ENSG00000250666, ENSG00000250692, ENSG00000250752, ENSG00000250762, ENSG00000250770, ENSG00000250771, ENSG00000250835, ENSG00000250900, ENSG00000250910, ENSG00000250929, ENSG00000250938, ENSG00000250939, ENSG00000250982, ENSG00000251015,
ENSG00000251131, ENSG00000251151, ENSG00000251161, ENSG00000251187, ENSG00000251196, ENSG00000251209, ENSG00000251249, ENSG00000251271, ENSG00000251298, ENSG00000251348, ENSG00000251396, ENSG00000251405, ENSG00000251445, ENSG00000251450, ENSG00000251508, ENSG00000251513, ENSG00000251521, ENSG00000251523, ENSG00000251526, ENSG00000251535, ENSG00000251537, ENSG00000251604, ENSG00000251648, ENSG00000251670, ENSG00000251680,
ENSG00000251682, ENSG00000252045, ENSG00000252139, ENSG00000252190, ENSG00000252211, ENSG00000252409, ENSG00000252850, ENSG00000253102, ENSG00000253111, ENSG00000253125, ENSG00000253133, ENSG00000253172, ENSG00000253186, ENSG00000253196, ENSG00000253227, ENSG00000253234, ENSG00000253242, ENSG00000253257, ENSG00000253266, ENSG00000253320, ENSG00000253330, ENSG00000253348, ENSG00000253390, ENSG00000253395, ENSG00000253410,
ENSG00000253445, ENSG00000253455, ENSG00000253477, ENSG00000253480, ENSG00000253496, ENSG00000253507, ENSG00000253549, ENSG00000253552, ENSG00000253553, ENSG00000253560, ENSG00000253563, ENSG00000253582, ENSG00000253603, ENSG00000253617, ENSG00000253618, ENSG00000253623, ENSG00000253653, ENSG00000253666, ENSG00000253669, ENSG00000253677, ENSG00000253683, ENSG00000253695, ENSG00000253698, ENSG00000253702, ENSG00000253707,
ENSG00000253720, ENSG00000253772, ENSG00000253794, ENSG00000253798, ENSG00000253840, ENSG00000253852, ENSG00000253882, ENSG00000253887, ENSG00000253893, ENSG00000253897, ENSG00000253917, ENSG00000253919, ENSG00000253966, ENSG00000254010, ENSG00000254014, ENSG00000254027, ENSG00000254034, ENSG00000254042, ENSG00000254103, ENSG00000254124, ENSG00000254131, ENSG00000254140, ENSG00000254190, ENSG00000254197, ENSG00000254233,
ENSG00000254271, ENSG00000254274, ENSG00000254275, ENSG00000254286, ENSG00000254305, ENSG00000254331, ENSG00000254333, ENSG00000254348, ENSG00000254363, ENSG00000254455, ENSG00000254467, ENSG00000254479, ENSG00000254481, ENSG00000254483, ENSG00000254536, ENSG00000254552, ENSG00000254553, ENSG00000254554, ENSG00000254557, ENSG00000254607, ENSG00000254610, ENSG00000254635, ENSG00000254670, ENSG00000254678, ENSG00000254692,
ENSG00000254699, ENSG00000254706, ENSG00000254712, ENSG00000254732, ENSG00000254762, ENSG00000254774, ENSG00000254779, ENSG00000254791, ENSG00000254842, ENSG00000254854, ENSG00000254860, ENSG00000254884, ENSG00000254887, ENSG00000254909, ENSG00000254929, ENSG00000254943, ENSG00000254966, ENSG00000254973, ENSG00000254976, ENSG00000255027, ENSG00000255045, ENSG00000255050, ENSG00000255073, ENSG00000255085, ENSG00000255093,
ENSG00000255104, ENSG00000255121, ENSG00000255128, ENSG00000255136, ENSG00000255139, ENSG00000255145, ENSG00000255155, ENSG00000255159, ENSG00000255182, ENSG00000255198, ENSG00000255234, ENSG00000255236, ENSG00000255254, ENSG00000255270, ENSG00000255292, ENSG00000255326, ENSG00000255330, ENSG00000255339, ENSG00000255400, ENSG00000255401, ENSG00000255422, ENSG00000255427, ENSG00000255432, ENSG00000255439, ENSG00000255443,
ENSG00000255465, ENSG00000255507, ENSG00000255508, ENSG00000255513, ENSG00000255517, ENSG00000255518, ENSG00000255519, ENSG00000255552, ENSG00000255568, ENSG00000255581, ENSG00000255585, ENSG00000255595, ENSG00000255606, ENSG00000255663, ENSG00000255726, ENSG00000255730, ENSG00000255763, ENSG00000255823, ENSG00000255830, ENSG00000255835, ENSG00000255864, ENSG00000255872, ENSG00000255921, ENSG00000255933, ENSG00000255949,
ENSG00000255966, ENSG00000255968, ENSG00000255973, ENSG00000255992, ENSG00000256004, ENSG00000256007, ENSG00000256028, ENSG00000256030, ENSG00000256035, ENSG00000256056, ENSG00000256073, ENSG00000256098, ENSG00000256100, ENSG00000256196, ENSG00000256206, ENSG00000256248, ENSG00000256276, ENSG00000256343, ENSG00000256377, ENSG00000256407, ENSG00000256500, ENSG00000256514, ENSG00000256540, ENSG00000256566, ENSG00000256591,
ENSG00000256594, ENSG00000256627, ENSG00000256632, ENSG00000256633, ENSG00000256646, ENSG00000256664, ENSG00000256721, ENSG00000256725, ENSG00000256742, ENSG00000256790, ENSG00000256810, ENSG00000256825, ENSG00000256827, ENSG00000256843, ENSG00000256847, ENSG00000256861, ENSG00000256925, ENSG00000256943, ENSG00000256950, ENSG00000256966, ENSG00000256969, ENSG00000256982, ENSG00000257052, ENSG00000257065, ENSG00000257094,
ENSG00000257097, ENSG00000257114, ENSG00000257135, ENSG00000257137, ENSG00000257155, ENSG00000257221, ENSG00000257252, ENSG00000257303, ENSG00000257327, ENSG00000257341, ENSG00000257355, ENSG00000257379, ENSG00000257384, ENSG00000257389, ENSG00000257433, ENSG00000257476, ENSG00000257477, ENSG00000257488, ENSG00000257489, ENSG00000257512, ENSG00000257514, ENSG00000257520, ENSG00000257531, ENSG00000257545, ENSG00000257622,
ENSG00000257680, ENSG00000257718, ENSG00000257767, ENSG00000257800, ENSG00000257808, ENSG00000257830, ENSG00000257839, ENSG00000257848, ENSG00000257878, ENSG00000257921, ENSG00000258017, ENSG00000258072, ENSG00000258082, ENSG00000258101, ENSG00000258130, ENSG00000258175, ENSG00000258186, ENSG00000258224, ENSG00000258230, ENSG00000258253, ENSG00000258256, ENSG00000258285, ENSG00000258311, ENSG00000258325, ENSG00000258376,
ENSG00000258384, ENSG00000258404, ENSG00000258425, ENSG00000258446, ENSG00000258457, ENSG00000258465, ENSG00000258469, ENSG00000258474, ENSG00000258476, ENSG00000258503, ENSG00000258529, ENSG00000258531, ENSG00000258539, ENSG00000258568, ENSG00000258569, ENSG00000258595, ENSG00000258620, ENSG00000258633, ENSG00000258636, ENSG00000258653, ENSG00000258655, ENSG00000258657, ENSG00000258658, ENSG00000258665, ENSG00000258674

Factor: KLF4 (KLF transcription factor 4)
